# hexose transmembrane transport

Organism: Sus scrofa
Source: Gene Ontology annotations
Aspect: biological process
Evidence codes: IEA electronic annotation

The process in which hexose is transported across a membrane. Hexoses are aldoses with a chain of six carbon atoms in the molecule.

Genes annotated directly: involved in, IEA (8):
FDFT1, SLC2A12, SLC2A4, SLC45A2, SLC5A10, SLC5A11, SLC5A3, SLC5A9

Further genes annotated to more specific terms (18):
- SLC2A2 (solute carrier family 2 member 2)
- LOC102159834 (sodium/glucose cotransporter 1)
- SLC45A1 (solute carrier family 45 member 1)
- SLC2A5 (solute carrier family 2 member 5)
- SLC2A7 (solute carrier family 2 member 7)
- SLC2A11 (solute carrier family 2 member 11)
- SLC2A3 (solute carrier family 2 member 3)
- SLC5A1 (solute carrier family 5 member 1)
- SLC5A2 (solute carrier family 5 member 2)
- SLC27A4 (solute carrier family 27 member 4)
- SLC2A10 (solute carrier family 2 member 10)
- SLC27A1 (solute carrier family 27 member 1)
- SLC2A9 (solute carrier family 2 member 9)
- TRARG1 (trafficking regulator of GLUT4 (SLC2A4) 1)
- ZDHHC7 (zinc finger DHHC-type palmitoyltransferase 7)
- SLC2A8 (solute carrier family 2 member 8)
- SLC2A1 (solute carrier family 2 member 1)
- SLC5A4 (solute carrier family 5 member 4)

Identifier: GO:0008645
Parent terms: is a monosaccharide transmembrane transport
Child terms with annotated genes: fructose transmembrane transport (6); fucose transmembrane transport (1); galactose transmembrane transport (3); mannose transmembrane transport (1); hexose import across plasma membrane (17); D-glucose transmembrane transport (20)
